Transcription factor: TEAD2 (TEA domain transcription factor 2)
Species: Homo sapiens
Database: TransmiR v3, literature

Activated microRNAs (1):
- hsa-mir-130a: PMID 26272168
